GO term: 3'-5' exonuclease activity
Species: Candida albicans SC5314
Database: Gene Ontology annotations
Description: Catalysis of the hydrolysis of ester linkages within nucleic acids by removing nucleotide residues from the 3' end.
Identifier: GO:0008408
Synonyms: 3'-5'-exonuclease activity
Parent terms: is a exonuclease activity
Child terms with annotated genes: 3'-5'-RNA exonuclease activity (12); 3'-5'-DNA exonuclease activity (6)
Aspect: molecular function
Evidence codes: IDA direct assay; IEA electronic annotation

Genes annotated directly (3):
- CAALFM_C112440WA (putative 3'-5' exonuclease): enables, IEA
- PIF1 (DNA helicase): enables, IDA PMID:28216645
- RRP6 (exosome nuclease subunit): enables, IEA

Further genes annotated to more specific terms (17):
CAALFM_CR01550CA, CAALFM_C602580WA, CAALFM_C112350WA, MSU1, APN2, CAALFM_C601550CA, CAALFM_C404140WA, CAALFM_C109070WA, CAALFM_C404670CA, SSD1, POL3, CAALFM_C200690WA, REX2, MRE11, POL2, CCR4, POP2
